Curated gene-disease associations, DisGeNET
Organism: Homo sapiens

Amyotrophic Lateral Sclerosis 10: TARDBP
Amyotrophic Lateral Sclerosis 4, Juvenile: SETX
Amyotrophic Lateral Sclerosis 6, Autosomal Recessive: FUS
Amyotrophic Lateral Sclerosis 9: ANG
Amyotrophic Lateral Sclerosis, Chmp2B-Related: CHMP2B
Amyotrophy, monomelic: CEP126, CPLANE1
Anal carcinoma: IFNB1
Analbuminemia: ALB
Anaplasia: HIF1A, CA9
Anaplastic Large Cell Lymphoma, ALK-Positive: ALK
Anaplastic Oligoastrocytoma: IDH2
Anaplastic thyroid carcinoma: SOD2
Anauxetic dysplasia: POP1, RMRP
Ancell-Spiegler cylindromas: CYLD
Andersen Syndrome: KCNJ2, KCNJ5
Androgen Receptor Deficiency: AR
Androgen-Insensitivity Syndrome: AR
Anemia, Diamond-Blackfan, 3: RPS24
Anemia, Hemolytic, Congenital: RHCE, RHD
Anemia, Hemolytic, Congenital Nonspherocytic: G6PD, TPI1, NT5C3A
Anemia, Hemolytic, Idiopathic Acquired: SLC14A1
Anemia, Hypochromic Microcytic, With Iron Overload: SLC11A2, STEAP3
Anemia, Macrocytic: APC, THRA
Anemia, Neonatal: SPTB
Anemia, Sideroblastic, Pyridoxine-Refractory, Autosomal Recessive: GLRX5, SLC25A38
Anemia, Splenic: FAS
Aneurysm: MMP1
Aneurysm, Anterior Cerebral Artery: NCF1
Aneurysm, Anterior Communicating Artery: NCF1
Aneurysm, Basilar Artery: NCF1
Aneurysm, Middle Cerebral Artery: NCF1
Aneurysm, Posterior Cerebral Artery: NCF1
Aneurysm, Posterior Communicating Artery: NCF1
Angel shaped phalangoepiphyseal dysplasia: GDF5
Angina Pectoris: AVP, PLAU
Angina, Unstable: PAPPA, CXCL8, PLAU
Angiocentric glioma: MYB, QKI
Angioedemas, Hereditary: F12, SERPING1, KNG1
Angioendotheliomatosis: BCL6, BCL2
Angiokeratoma: GLA
